Set: tcof1
Species: Homo sapiens
Database: Harmonizome dataset GeneRIF Biological Term Annotations
Description: Treacher Collins-Franceschetti syndrome 1. This gene encodes a nucleolar protein with a LIS1 homology domain. The protein is involved in ribosomal DNA gene transcription through its interaction with upstream binding factor (UBF). Mutations in this gene have been associated with Treacher Collins syndrome, a disorder which includes abnormal craniofacial development. Multiple transcript variants encoding different isoforms have been found for this gene. [provided by RefSeq, Sep 2008] (NCBI Entrez Gene Database, 6949)
Set type: biological term
Association: gene-biological term associations from literature-supported statements describing functions of genes
Measurement: association by literature curation

Genes (4):
CAMK2A, POLR1C, POLR1D, TCOF1
